Organism: Danio rerio
Source: FishEnrichr library GO Biological Process GeneRIF Predicted zscore
Set type: genes predicted for the term from their co-expression with genes already linked to it

Genes (74):
- adar (adenosine deaminase RNA specific)
- ajuba (ajuba LIM protein)
- akap12b (A-kinase anchoring protein 12b)
- akt2 (AKT serine/threonine kinase 2)
- alcamb (activated leukocyte cell adhesion molecule b)
- amotl2a (angiomotin like 2a)
- arf1 (ARF GTPase 1)
- boc (BOC cell adhesion associated, oncogene regulated)
- cad (carbamoyl-phosphate synthetase 2, aspartate transcarbamylase, and dihydroorotase)
- carm1 (coactivator associated arginine methyltransferase 1)
- cdh2 (cadherin 2, type 1, N-cadherin (neuronal))
- cemip2 (cell migration inducing hyaluronidase 2)
- chd7 (chromodomain helicase DNA binding protein 7)
- csad (cysteine sulfinic acid decarboxylase)
- ctnna1 (catenin alpha 1)
- cyp2aa9 (cytochrome P450, family 2, subfamily AA, polypeptide 9)
- dld (deltaD)
- dusp6 (dual specificity phosphatase 6)
- dvl2 (dishevelled segment polarity protein 2)
- efnb2b (ephrin B2b)
- elavl1a (ELAV like RNA binding protein 1a)
- ephb4b (eph receptor B4b)
- esco2 (establishment of sister chromatid cohesion N-acetyltransferase 2)
- etv4 (ETS variant transcription factor 4)
- fbl (fibrillarin rRNA 2'-O-methyltransferase)
- fbn3 (fibrillin 3)
- fermt2 (FERM domain containing kindlin 2)
- fgfr1a (fibroblast growth factor receptor 1a)
- frem1b (Fras1 related extracellular matrix 1b)
- fzd7a (frizzled class receptor 7a)
- gata6 (GATA binding protein 6)
- gja1b (gap junction protein alpha 1b)
- gli2b (GLI family zinc finger 2b)
- gpc4 (glypican 4)
- gspt1l (G1 to S phase transition 1, like)
- hcfc1a (host cell factor C1a)
- heatr1 (HEAT repeat containing 1)
- igf2bp1 (insulin like growth factor 2 mRNA binding protein 1)
- inppl1a (inositol polyphosphate phosphatase like 1a)
- ism1 (isthmin 1)
- krt8 (keratin 8)
- lama1 (laminin subunit alpha 1)
- lamb1a (laminin subunit beta 1a)
- mthfd1b (methylenetetrahydrofolate dehydrogenase (NADP+ dependent) 1b)
- nolc1 (nucleolar and coiled-body phosphoprotein 1)
- notch3 (notch receptor 3)
- nucleolin (nucleolin multifunctional protein)
- panx1a (pannexin 1a)
- pard6gb (par-6 family cell polarity regulator gamma b)
- pip5k1aa (phosphatidylinositol-4-phosphate 5-kinase, type I, alpha, a)
- plxnb2a.1 (plexin b2a, tandem duplicate 1)
- ppfia1 (PTPRF interacting protein alpha 1)
- prpf8 (pre-mRNA processing factor 8)
- rab11a (RAB11a, member RAS oncogene family)
- rad21a (RAD21 cohesin complex component a)
- rarab (retinoic acid receptor, alpha b)
- ror2 (receptor tyrosine kinase-like orphan receptor 2)
- sae1 (SUMO1 activating enzyme subunit 1)
- sec24d (SEC24 homolog D, COPII coat complex component)
- sfrp1a (secreted frizzled-related protein 1a)
- slc16a1b (solute carrier family 16 member 1b)
- slc1a2b (solute carrier family 1 member 2b)
- smarca4a (SWI/SNF related BAF chromatin remodeling complex subunit ATPase 4a)
- smarcc1a (SWI/SNF related BAF chromatin remodeling complex subunit C1a)
- smo (smoothened, frizzled class receptor)
- snai1a (snail family zinc finger 1a)
- tcf3a (transcription factor 3a)
- vangl2 (VANGL planar cell polarity protein 2)
- vclb (vinculin b)
- wee1 (WEE1 G2 checkpoint kinase)
- wls (Wnt ligand secretion mediator)
- wnt5b (wingless-type MMTV integration site family, member 5b)
- yap1 (Yes1 associated transcriptional regulator)
- ybx1 (Y box binding protein 1)

Gene set: sphingosine metabolic process (GO:0006670)
